Organism: Danio rerio
Source: Alliance of Genome Resources disease annotations
Evidence codes: IEA electronic annotation

Associated genes (1):
- aldob (aldolase, fructose-bisphosphate B): implicated via orthology, IEA based on ALDOB (Hsa)

Disease: hereditary fructose intolerance syndrome
A carbohydrate metabolic disorder characterized by recurrent vomiting, abdominal pain, and hypoglycemia that may be fatal after introduction of fructose or sucrose to the diet that has material basis in homozygous or compound heterozygous mutation in the aldolase B gene (ALDOB) on chromosome 9q31.
Identifier: DOID:9869
Synonyms: ALDOB deficiencies; ALDOB Deficiency; ALDOB-RELATED CONDITION; aldolase B deficiencies; Aldolase B Deficiency; fructosaemia
Parent terms: is a syndrome; is a Fructose Metabolism, Inborn Errors
